# disorganized pancreatic islets

Organism: Mus musculus
Source: Mouse Genome Informatics, Mammalian Phenotype annotations of single-gene genotypes

derangement of the normal pattern of the hormone-producing cells within an islet; normally, the beta cells occupy the central portion of the islet and are surrounded by a corona of alpha and delta cells

Genes whose perturbation gives this phenotype (14):
- Cd38 (CD38 antigen): Cd38<tm1Lnd>/Cd38<tm1Lnd> PMID:17003338
- Ins2 (insulin II): Ins2<C95S>/Ins2<+> PMID:17303807
- Onecut1 (one cut domain, family member 1): Onecut1<tm1Flem>/Onecut1<tm1Flem> PMID:10825208
- Invs (inversin): Invs<inv>/Invs<inv> PMID:9771707
- Mir375 (microRNA 375): Mir375<tm1Stf>/Mir375<tm1Stf> PMID:19289822
- Pdx1 (pancreatic and duodenal homeobox 1): Pdx1<tm3Cvw>/Pdx1<+> PMID:16418487; Pdx1<tm1Cvw>/Pdx1<+> PMID:20811152
- Egfr (epidermal growth factor receptor): Egfr<tm1Rdk>/Egfr<tm1Rdk> PMID:10821760
- Glis3 (GLIS family zinc finger 3): Glis3<tm1.2Chan>/Glis3<tm1.2Chan> PMID:21786021
- Vipr1 (vasoactive intestinal peptide receptor 1): Vipr1<tm1Msod>/Vipr1<tm1Msod> PMID:21697765
- Lep (leptin): Lep<ob>/Lep<ob> PMID:11078464
- Ero1b (endoplasmic reticulum oxidoreductase 1 beta): Ero1b<Gt(P077G11)Wrst>/Ero1b<Gt(P077G11)Wrst> PMID:20308425
- Hhip (Hedgehog-interacting protein): Hhip<tm1Amc>/Hhip<tm1Amc> PMID:12917290
- Nkx2-2 (NK2 homeobox 2): Nkx2-2<tm2.1Suss>/Nkx2-2<tm2.1Suss> PMID:22056672
- Pax6 (paired box 6): Pax6<tm1Pgr>/Pax6<tm1Pgr> PMID:9163426

Identifier: MP:0009254
Synonyms: disorganised pancreatic islets
Parent terms: is a abnormal pancreatic islet morphology
